# ARG1

Organism: Homo sapiens
Source: Harmonizome dataset NURSA Protein-Protein Interactions
Set type: interacting protein
Association: protein-protein associations by co-occurrence of proteins in complexes recovered using IP-MS
Measurement: protein complex by immuno-precipitation followed by mass spectrometry

arginase 1. Arginase catalyzes the hydrolysis of arginine to ornithine and urea. At least two isoforms of mammalian arginase exist (types I and II) which differ in their tissue distribution, subcellular localization, immunologic crossreactivity and physiologic function. The type I isoform encoded by this gene, is a cytosolic enzyme and expressed predominantly in the liver as a component of the urea cycle. Inherited deficiency of this enzyme results in argininemia, an autosomal recessive disorder characterized by hyperammonemia. Two transcript variants encoding different isoforms have been found for this gene. [provided by RefSeq, Sep 2011] (NCBI Entrez Gene Database, 383)

Genes (5):
TGM3, PPL, CDC42BPG, PAPOLA, CDSN

Link: http://www.ncbi.nlm.nih.gov/gene/383
